Compound: ZAPA
Species: Homo sapiens
Database: Probes & Drugs

Targets (11):
- ALDH1A1 (aldehyde dehydrogenase 1 family member A1): biochemical pActivity 4.75
- CYP1A2 (cytochrome P450 family 1 subfamily A member 2): biochemical pActivity 4.4
- CYP2C19 (cytochrome P450 family 2 subfamily C member 19): biochemical pActivity 4.6
- CYP2C9 (cytochrome P450 family 2 subfamily C member 9): biochemical pActivity 4.8
- FFP: biochemical pActivity 4.97
- HPGD (15-hydroxyprostaglandin dehydrogenase): biochemical pActivity 4.45
- HSD17B10 (hydroxysteroid 17-beta dehydrogenase 10): biochemical pActivity 5.3
- LEF: biochemical pActivity 4.5
- MAPT (microtubule associated protein tau): biochemical pActivity 4.55
- RORC (RAR related orphan receptor C): biochemical pActivity 4.5
- TDP1 (tyrosyl-DNA phosphodiesterase 1): biochemical pActivity 4.85
